GO term: neuron development
Species: Rattus norvegicus
Database: Gene Ontology annotations
Description: The process whose specific outcome is the progression of a neuron over time, from initial commitment of the cell to a specific fate, to the fully functional differentiated cell.
Identifier: GO:0048666
Parent terms: is a cell development; part of neuron differentiation
Child terms with annotated genes: noradrenergic neuron development (5); neuron recognition (51); central nervous system neuron development (111); neuron projection development (823); neuromast hair cell development (2); photoreceptor cell development (68); neuron maturation (53); cell morphogenesis involved in neuron differentiation (497); peripheral nervous system neuron development (11); inner ear receptor cell development (68)
Aspect: biological process
Further genes annotated only to more specific terms: 932
Evidence codes: IBA biological aspect of ancestor; IDA direct assay; IEA electronic annotation; IEP expression pattern; IMP mutant phenotype; ISO sequence orthology; ISS sequence or structural similarity

Genes annotated directly (26):
- Acsl6 (acyl-CoA synthetase long-chain family member 6): involved in, IEP PMID:16848632
- Arx (aristaless related homeobox): involved in, IEP PMID:14992814; IBA
- Ascl1 (achaete-scute family bHLH transcription factor 1): acts upstream of or within, ISO | involved in, ISS; IEA; ISO
- Atat1 (alpha tubulin acetyltransferase 1): involved in, IEA
- Crmp1 (collapsin response mediator protein 1): involved in, IEP PMID:8815901
- Dgkg (diacylglycerol kinase, gamma): involved in, IEP PMID:16019106
- Dpysl3 (dihydropyrimidinase-like 3): involved in, IEP PMID:8815901
- Dpysl4 (dihydropyrimidinase-like 4): involved in, IEP PMID:8815901
- Gabra5 (gamma-aminobutyric acid type A receptor subunit alpha 5): involved in, IEA; ISO
- Kdm1a (lysine demethylase 1A): involved in, IEA
- Kif5a (kinesin family member 5A): involved in, IEP PMID:9349526
- Map1b (microtubule-associated protein 1B): involved in, IEP PMID:17870250
- Mapk8 (mitogen-activated protein kinase 8): involved in, IEP PMID:17568197
- Mapk9 (mitogen-activated protein kinase 9): involved in, IEP PMID:17568197
- Myt1l (myelin transcription factor 1-like): involved in, ISS; IEA; ISO
- Ncam1 (neural cell adhesion molecule 1): involved in, IDA PMID:16958105
- Nrp1 (neuropilin 1): involved in, IEA; ISO
- Pacsin1 (protein kinase C and casein kinase substrate in neurons 1): involved in, IEA
- Ppp1r9a (protein phosphatase 1, regulatory subunit 9A): involved in, IEP PMID:9362513
- Psen1 (presenilin 1): acts upstream of or within, ISO | involved in, ISO
- Ptprz1 (protein tyrosine phosphatase, receptor type Z1): involved in, IEP PMID:15708477
- Snap91 (synaptosome associated protein 91): involved in, IMP PMID:20653035
- Syn1 (synapsin I): involved in, IEP PMID:27228907
- Thoc2 (THO complex subunit 2): involved in, IEA; ISO
- Ugcg (UDP-glucose ceramide glucosyltransferase): involved in, ISS; IEA; ISO
- Vsx1 (visual system homeobox 1): acts upstream of or within, ISO | involved in, IBA

Genes annotated directly: involved in, ISO (8):
- Epha5 (EPH receptor A5)
- Gabrb2 (gamma-aminobutyric acid type A receptor subunit beta 2)
- Gabrb3 (gamma-aminobutyric acid type A receptor subunit beta 3)
- Git1 (GIT ArfGAP 1)
- Hs6st1 (heparan sulfate 6-O-sulfotransferase 1)
- Tenm4 (teneurin transmembrane protein 4)
- Vegfa (vascular endothelial growth factor A)
- Xbp1 (X-box binding protein 1)

Genes annotated directly: involved in, IBA (11):
- Rhoxf13 (Rhox homeobox family member 13)
- Rhoxl (reproductive homeobox like)
- Alx4 (ALX homeobox 4)
- Phox2a (paired-like homeobox 2a)
- Pbx4 (PBX homeobox 4)
- Alx1 (ALX homeobox 1)
- Drgx (dorsal root ganglia homeobox)
- Isx (intestine-specific homeobox)
- Alx3 (ALX homeobox 3)
- Dmd (dystrophin)
- Esx1 (ESX homeobox 1)

Genes annotated directly: acts upstream of or within, ISO (32):
- Becn1 (beclin 1)
- Tp73 (tumor protein p73)
- Ndn (necdin, MAGE family member)
- Htt (huntingtin)
- Atp8a2 (ATPase phospholipid transporting 8A2)
- En2 (engrailed homeobox 2)
- Pbx3 (PBX homeobox 3)
- Sod2 (superoxide dismutase 2)
- Ihh (Indian hedgehog signaling molecule)
- Cntf (ciliary neurotrophic factor)
- Ndufs4 (NADH:ubiquinone oxidoreductase subunit S4)
- Secisbp2 (SECIS binding protein 2)
- Htra2 (HtrA serine peptidase 2)
- Scyl1 (SCY1 like pseudokinase 1)
- Dipk1c (divergent protein kinase domain 1C)
- Ntf3 (neurotrophin 3)
- Gfra3 (GDNF family receptor alpha 3)
- Mfsd8 (major facilitator superfamily domain containing 8)
- En1 (engrailed homeobox 1)
- Lif (LIF, interleukin 6 family cytokine)
- Zbtb18 (zinc finger and BTB domain containing 18)
- Fig4 (FIG4 phosphoinositide 5-phosphatase)
- Neurod2 (neuronal differentiation 2)
- Mtmr2 (myotubularin related protein 2)
- Pitx3 (paired-like homeodomain 3)
- Gli2 (GLI family zinc finger 2)
- Ntrk1 (neurotrophic receptor tyrosine kinase 1)
- Nr2f6 (nuclear receptor subfamily 2, group F, member 6)
- Scyl3 (SCY1 like pseudokinase 3)
- Neurod4 (neuronal differentiation 4)
- Ctf1 (cardiotrophin 1)
- Runx1 (RUNX family transcription factor 1)

Genes annotated directly: involved in, ISS; ISO (6):
- Pou3f2 (POU class 3 homeobox 2)
- Mest (mesoderm specific transcript)
- Tgfb2 (transforming growth factor, beta 2)
- Tdp2 (tyrosyl-DNA phosphodiesterase 2)
- Ugdh (UDP-glucose 6-dehydrogenase)
- Mef2c (myocyte enhancer factor 2C)

Shown not to apply (1):
- Htt : acts upstream of or within, ISO
